positive regulation of jun kinase activity
Homo sapiens, Harmonizome dataset GO Biological Process Annotations 2015

Any process that activates or increases the frequency, rate or extent of JUN kinase activity. (Gene Ontology, GO_0043507)

Link: http://amigo.geneontology.org/amigo/term/GO:0043507
Set type: biological process

Genes (61):
- AXIN1 (axin 1)
- BIRC7 (baculoviral IAP repeat containing 7)
- CCL19 (C-C motif chemokine ligand 19)
- DAB2 (DAB adaptor protein 2)
- DAB2IP (DAB2 interacting protein)
- DAXX (death domain associated protein)
- DBNL (drebrin like)
- DUSP19 (dual specificity phosphatase 19)
- DVL2 (dishevelled segment polarity protein 2)
- DVL3 (dishevelled segment polarity protein 3)
- EDN1 (endothelin 1)
- EPHA4 (EPH receptor A4)
- ERCC6 (ERCC excision repair 6, chromatin remodeling factor)
- FCER1A (Fc epsilon receptor Ia)
- FZD10 (frizzled class receptor 10)
- FZD4 (frizzled class receptor 4)
- FZD5 (frizzled class receptor 5)
- FZD8 (frizzled class receptor 8)
- GAB1 (GRB2 associated binding protein 1)
- HACD3 (3-hydroxyacyl-CoA dehydratase 3)
- IL1RN (interleukin 1 receptor antagonist)
- MAGI3 (membrane associated guanylate kinase, WW and PDZ domain containing 3)
- MAP2K4 (mitogen-activated protein kinase kinase 4)
- MAP2K7 (mitogen-activated protein kinase kinase 7)
- MAP3K1 (mitogen-activated protein kinase kinase kinase 1)
- MAP3K10 (mitogen-activated protein kinase kinase kinase 10)
- MAP3K11 (mitogen-activated protein kinase kinase kinase 11)
- MAP3K2 (mitogen-activated protein kinase kinase kinase 2)
- MAP3K20 (mitogen-activated protein kinase kinase kinase 20)
- MAP3K21 (mitogen-activated protein kinase kinase kinase 21)
- MAP3K4 (mitogen-activated protein kinase kinase kinase 4)
- MAP3K5 (mitogen-activated protein kinase kinase kinase 5)
- MAP3K6 (mitogen-activated protein kinase kinase kinase 6)
- MAP3K7 (mitogen-activated protein kinase kinase kinase 7)
- MAP3K9 (mitogen-activated protein kinase kinase kinase 9)
- MAP4K1 (mitogen-activated protein kinase kinase kinase kinase 1)
- MAP4K2 (mitogen-activated protein kinase kinase kinase kinase 2)
- MAP4K5 (mitogen-activated protein kinase kinase kinase kinase 5)
- MAPK8IP3 (mitogen-activated protein kinase 8 interacting protein 3)
- MDFI (MyoD family inhibitor)
- MDFIC (MyoD family inhibitor domain containing)
- MUL1 (mitochondrial E3 ubiquitin protein ligase 1)
- PAK1 (p21 (RAC1) activated kinase 1)
- PKN1 (protein kinase N1)
- PTK2B (protein tyrosine kinase 2 beta)
- RIPK1 (receptor interacting serine/threonine kinase 1)
- SASH1 (SAM and SH3 domain containing 1)
- SPAG9 (sperm associated antigen 9)
- SYK (spleen associated tyrosine kinase)
- TAOK3 (TAO kinase 3)
- TLR6 (toll like receptor 6)
- TLR9 (toll like receptor 9)
- TNF (tumor necrosis factor)
- TNFRSF11A (TNF receptor superfamily member 11a)
- TNFSF11 (TNF superfamily member 11)
- TRAF2 (TNF receptor associated factor 2)
- TRAF6 (TNF receptor associated factor 6)
- VANGL2 (VANGL planar cell polarity protein 2)
- WNT5A (Wnt family member 5A)
- WNT7B (Wnt family member 7B)
- ZEB2 (zinc finger E-box binding homeobox 2)
